# Spinal fusion

Organism: Homo sapiens
Source: DisGeNET, all sources
Class: Anatomical Abnormality

Score 0.1 to 0.3 (29):
MYH3 CHRNA1 CHRND CHRNG CTBP1 GPC4 GPC3 HGD LETM1 SMAD4 NOTCH3 ROR2 SIX6 PTCH1 SOX2 SOX5 TBX6 WHCR NSD2 GDF5 PTCH2 SYNGAP1 CPLX1 PUF60 ANKRD11
SUFU FGFRL1 SALL4 FKRP

Score below 0.1, mostly text-mined (38):
BMP2, IS1, PLA2G15, ACSS2, ACCS, AR, TP63, GDF6, BMP7, NELL1, PTH, SPINK1, ARSA, BMP4, BMPR2, CALCA, CD6, CD38, FGF2, FLNB, OPN1MW, GDF2, IVD, LEP, NHS,
PAX1, PIK3CA, PIK3CB, PIK3CD, PIK3CG, POMC, REN, VEGFA, EOS, SMURF1, PIEZO2, OPN1MW2, OPN1MW3

UMLS: C3278509
